Structure: adult fruitless pMP-b (male) neuron
Species: Drosophila melanogaster
Database: Alliance of Genome Resources curated wild-type expression
Description: Adult male fruitless neuron that develops from neuroblast DM2 (Ren et al., 2016) and has its cell body in the posterior medial protocerebrum (Cachero et al., 2010). There are approximately 23 of these cells per hemisphere (Cachero et al., 2010; Ren et al., 2016).
Identifier: FBbt:00110617
Synonyms: adult male fruitless pMP5 neuron; male DN1 neuron; male pMP-b neuron
Parent terms: is a adult fruitless pMP-b neuron; part of male organism

Genes expressed here (1):
- fru (fruitless): (adult stage, immunohistochemistry) PMID:24440391; (adult stage, in situ reporter) PMID:27618265; 1 more
